Sweeney-Cox syndrome
Drosophila melanogaster, Alliance of Genome Resources disease annotations

A syndrome that is characterized by striking facial dysostosis, including hypertelorism, deficiencies of the eyelids and facial bones, cleft palate/velopharyngeal insufficiency, and low-set cupped ears and has material basis in heterozygous mutation in the TWIST1 gene on chromosome 7p21.

Identifier: DOID:0080538
Synonyms: SWCOS
Parent terms: is a autosomal dominant disease; is a syndrome; is a Craniofacial Abnormalities
Evidence codes: IEA electronic annotation

Associated genes (1):
- twi (twist): implicated via orthology, IEA based on TWIST1 (Hsa)
